translation repressor activity
Saccharomyces cerevisiae S288C, Gene Ontology annotations

Antagonizes ribosome-mediated translation of mRNA into a polypeptide.

Identifier: GO:0030371
Parent terms: is a translation regulator activity
Child terms with annotated genes: mRNA regulatory element binding translation repressor activity (4)
Aspect: molecular function
Evidence codes: IDA direct assay

Genes annotated directly (48):
- SUP51 (tRNA-Leu): enables, IDA PMID:27609601
- YNCB0005C (tRNA-Gly): enables, IDA PMID:27609601
- YNCG0025C (tRNA-Ser): enables, IDA PMID:27609601
- YNCP0009W (tRNA-Gly): enables, IDA PMID:27609601
- YNCH0001W (tRNA-His): enables, IDA PMID:27609601
- YNCM0007C (tRNA-Gly): enables, IDA PMID:27609601
- TIS11 (Tis11p): enables, IDA (part of response to iron ion starvation) PMID:29912874
- YNCD0019C (tRNA-Ser): enables, IDA PMID:27609601
- YNCN0020C (tRNA-Leu): enables, IDA PMID:27609601
- YNCP0016W (tRNA-Thr): enables, IDA PMID:27609601
- YNCD0006W (tRNA-Ser): enables, IDA PMID:27609601
- YNCE0005W (tRNA-Ser): enables, IDA PMID:27609601
- tL(UAA)Q (tRNA-Leu): enables, IDA PMID:27609601
- YNCL0002C (tRNA-Ser): enables, IDA PMID:27609601
- YNCJ0017C (tRNA-Gly): enables, IDA PMID:27609601
- YNCL0049C (tRNA-Leu): enables, IDA PMID:27609601
- YNCK0004W (tRNA-Leu): enables, IDA PMID:27609601
- SUF17 (tRNA-Gly): enables, IDA PMID:27609601
- YNCD0001W (tRNA-Gly): enables, IDA PMID:27609601
- YNCE0021C (tRNA-His): enables, IDA PMID:27609601
- SUF16 (tRNA-Gly): enables, IDA PMID:27609601
- YNCA0006C (tRNA-Ser): enables, IDA PMID:27609601
- YNCK0012C (tRNA-His): enables, IDA PMID:27609601
- STM1 (Stm1p): enables, IDA PMID:21460238; IDA PMID:22096102; IDA PMID:29069440; IDA PMID:36691768
- YNCB0001W (tRNA-Leu): enables, IDA PMID:27609601
- YNCG0003C (tRNA-His): enables, IDA PMID:27609601
- SUF20 (tRNA-Gly): enables, IDA PMID:27609601
- YNCG0039W (tRNA-Gly): enables, IDA PMID:27609601
- YNCD0020W (tRNA-Gly): enables, IDA PMID:27609601
- YNCG0011W (tRNA-His): enables, IDA PMID:27609601
- YNCM0020W (tRNA-His): enables, IDA PMID:27609601
- YNCD0008W (tRNA-Leu): enables, IDA PMID:27609601
- YNCP0023W (tRNA-Gly): enables, IDA PMID:27609601
- YNCE0013W (tRNA-His): enables, IDA PMID:27609601
- YNCB0006W (tRNA-Ser): enables, IDA PMID:27609601
- LSO2 (Lso2p): enables, IDA PMID:32687489
- YNCG0046W (tRNA-Thr): enables, IDA PMID:27609601
- YNCE0004C (tRNA-Gly): enables, IDA PMID:27609601
- YNCO0004C (tRNA-Gly): enables, IDA PMID:27609601
- YNCJ0023C (tRNA-Ser): enables, IDA PMID:27609601
- tH(GUG)Q (tRNA-His): enables, IDA PMID:27609601
- YNCG0043C (tRNA-Gly): enables, IDA PMID:27609601
- YNCB0012W (tRNA-Leu): enables, IDA PMID:27609601
- YNCF0008C (tRNA-Gly): enables, IDA PMID:27609601
- YNCM0009C (tRNA-Ser): enables, IDA PMID:27609601
- YNCH0004C (tRNA-Ser): enables, IDA PMID:27609601
- SUF23 (tRNA-Gly): enables, IDA PMID:27609601
- YNCG0027W (tRNA-Thr): enables, IDA PMID:27609601

Further genes annotated to more specific terms (4):
- SYH1 (Syh1p)
- SSD1 (mRNA-binding translational repressor SSD1)
- PUF6 (Puf6p)
- SMY2 (Smy2p)
